Organism: Homo sapiens
Source: CellMarker 2.0
Tissue: Periodontium
Condition: normal

Marker genes (1):
- CD8A (CD8 subunit alpha): reported as CD8; experiment (PMID 35154475)

Cell type: CD8+ T cell, Periodontium
Cell Ontology: CL:0000625
Papers: Single-cell RNA landscape of the osteoimmunology microenvironment in periodontitis. Theranostics 2022 (PMID 35154475)
